# oxaloacetate transport

Organism: Mus musculus
Source: Gene Ontology annotations
Aspect: biological process
Evidence codes: IBA biological aspect of ancestor; IDA direct assay; IEA electronic annotation; ISO sequence orthology

The directed movement of oxaloacetate, the anion of oxobutanedioic acid, into, out of or within a cell, or between cells, by means of some agent such as a transporter or pore.

Genes annotated directly (2):
- Slc13a5 (solute carrier family 13 (sodium-dependent citrate transporter), member 5): involved in, IDA PMID:26324167; IBA; IEA; ISO
- Slc25a10 (solute carrier family 25 (mitochondrial carrier, dicarboxylate transporter), member 10): involved in, IBA

Further genes annotated to more specific terms (1):
Ucp2

Identifier: GO:0015729
Parent terms: is a C4-dicarboxylate transport
Child terms with annotated genes: oxaloacetate(2-) transmembrane transport (2)
